Arid3a
Mus musculus (genes given as human orthologs), Harmonizome dataset JASPAR Predicted Mouse Transcription Factor Targets 2025

AT rich interactive domain 3A (BRIGHT-like). This gene encodes a member of the ARID (AT-rich interaction domain) family of DNA binding proteins. It was found by homology to the Drosophila dead ringer gene, which is important for normal embryogenesis. Other ARID family members have roles in embryonic patterning, cell lineage gene regulation, cell cycle control, transcriptional regulation, and possibly in chromatin structure modification. [provided by RefSeq, Jul 2008] (NCBI Entrez Gene Database, 1820)

Link: https://ncbi.nlm.nih.gov/gene/13496
Set type: transcription factor
Association: target gene-transcription factor associations predicted using known transcription factor binding site motifs
Measurement: association by computational motif search

Genes (2500):
VN1R5, PRAMEF7, SPIN2B, SYCP3, DEFA6, OR4C15, OR8K3, PRL, ZNF34, OR5P2, OR8G5, ALYREF, OR4A16, RBMY1D, OR5B3, TAS2R14, CLDN34, IFNA7, OR5H15, EIF1AY, MRGPRX1, MSANTD5, OR2AG2, CWC22, OR14C36,
OR8H3, SSX4B, H2AL3, KLK1, OR7E24, OR5AC2, SLC22A9, PRSS2, SPOP, PCDHB5, KLRC1, OR7G2, OR14A2, SULT2A1, TAAR8, CYP3A5, OR5M9, OR5T2, OR4C46, CDC5L, HSD3B1, OR5W2, OR10AG1, SLCO1A2, TAS2R10,
OR7D4, TAS2R13, CSTA, CLEC2D, OR2AJ1, OR5D18, OR2W1, OR7A17, FPR2, KRTAP10-11, OR5K4, FBXW12, NLRP4, KRTAP4-5, SERPINB9, TRIM5, KRTAP4-3, OR4C16, POTEA, OR5K3, GSDMC, CES1, OR7G1, OR5M11, OR2T5,
MAGEA10, OR4F17, MNDA, OR2AP1, OR10G9, OR6C3, OR8D1, CHIA, PCDHA4, PCDHA9, OR4C11, OR10Q1, OR8D2, OR5D3, OR4B1, OR5AL1, AADACL4, OR51F1, ZNF429, OR6C70, PCDHB4, OR4C12, CYP4F12, OR11G2, OR10A3,
PHF11, NLRP9, OR52R1, OR4D10, GHR, KLRB1, CYB5A, OR2AK2, OAS1, ANKRD37, OR2H1, CRISP3, OR10W1, OR6C6, SIRPB1, SPATA31F1, OR5M1, OR8B12, H2BC13, OR8K5, MAGEB6, KHDC1L, SERPINB3, MICA, SERPINA3,
SPINK9, CCL21, VN1R4, ZNF845, OR2Y1, CD300LF, RNASE3, PCDHGA11, OR8U3, RLIG1, IDI2, OR11H7, OR56A3, OR8B3, OR51A7, VXN, FMO4, MMP1, S100A9, OR4S2, OR2A14, TUBA3C, CD200R1, CHGA, OR6C76,
OR2D2, OR4F29, ANXA10, NUP43, OR56B1, FABP2, ABCB5, OR4X2, OR2A1, PMEL, CLEC4C, CRISP1, HAVCR1, OR5AN1, SLCO1B1, GBP6, AKR1B10, OR4K15, HSBP1L1, OR4C45, RAD21L1, APOBEC2, OR5B12, LY6S, CMC4,
SH2D1B, CES2, LRRC19, LPAR6, GLIPR1L1, ZNF775, OR13G1, TMT1A, NCR1, OR5T3, PCDHGA5, OR10D3, C5, OR5D14, PCDHGB1, OR5I1, LURAP1L, RAMAC, CAPZA1, PCDHA5, ADCYAP1, CUL5, OR1J1, RXFP1, DMTF1,
OR4L1, OR9K2, DEFB105B, OR5K2, PCDHA3, NAT8, OR5L1, MTTP, H4C15, ERMARD, OR2T7, SCG2, ZNF780A, SAMSN1, CD36, DYNLT5, TEX47, ARTN, OR56B2, DSG1, GADD45GIP1, YIPF7, PDHX, FGF10, TENT5D,
PCDHGA10, KLKB1, POT1, OR9I1, ACSM4, KRTAP13-3, OR5P3, ZNF608, PLPPR2, PXT1, TAS2R46, DNAH7, LPA, TRAPPC13, VPS36, MPZ, SLC28A2, MAPRE2, SOAT1, SHLD3, OR52N2, CLINT1, TRIM6-TRIM34, MINDY4B, OR6C1,
SAMD9L, ZNF724, BPNT1, PLSCR1, OR10G2, ADAM29, OR52A5, ITM2C, TNFRSF10D, CFHR1, TMPRSS11F, UQCRC1, INTU, OR6F1, SERPINB6, ST20-MTHFS, ENTPD4, ZNF233, TEX13D, EPGN, DNPH1, MCEMP1, OR5M3, SND1, SPAM1,
NIPSNAP3A, PCDHA2, PRR23B, CYLC1, TYMS, YIPF4, MMRN1, PZP, RGS18, CUL1, CALN1, DRC8, NKAP, AP4S1, AGR3, CHAF1A, MS4A6A, UGT1A7, NBDY, PCDHGA7, LNX1, OR8U1, UQCRB, MPG, OR4K1,
ENKUR, KCNE1, LMAN1, CYCS, TSHB, OR9Q1, OR10G6, ADH7, AMTN, OR4A47, KCTD18, OR5B2, CYP2A7, ELL2, BRMS1L, OR10X1, SPCS3, SEPTIN14, CFAP126, SCN1A, RHBDD2, DPPA3, COX16, RPLP2, LYVE1,
PPARG, ABCA9, NUTF2, H2AC4, SPATA31H1, IL21, LRRC47, SLC10A2, VPREB1, HORMAD2, TOP3B, OR1S2, FDCSP, MMP3, RDH16, KDELR2, FER1L5, CD47, OR56A4, SLCO6A1, OR8G3, GRM5, KBTBD6, IL11RA, CABIN1,
GIMAP1, B3GLCT, CDH19, NXT2, GPR87, RAD18, ORM2, PTRH2, BUD13, BANK1, GATB, MRNIP, PRR32, PLA2G4C, XCL1, LAMB3, PRODH2, ASIC5, TCP10L, GTF2H2C, LIPC, OR52E4, OR9H1, TMEM45A, OR4K5,
KLRG1, ZFYVE27, KRT33A, HSPB1, OR1B1, PAPPA, LIPI, ABCB1, TYRP1, DMRTA1, DEFB110, INPP4A, CTPS2, DYNLT1, MTFR2, KLK6, HOOK2, FAM9B, OR6N2, DAND5, ZNF536, WDR36, OR9G4, OR52J3, MGAT4C,
FABP9, SPINK14, SLC16A4, EPPIN, PCDHA8, SLC25A38, COPS2, SERPINB13, FAM181A, IFIT3, RGS21, USP2, PLXNA2, FDFT1, PM20D1, KCTD4, DSPP, OR6K3, ESR1, CXCL10, SELENOT, BUB1, RORA, XCR1, ALG13,
DDX52, SPINT4, PTGS2, KNSTRN, GPR22, HORMAD1, TMPRSS11E, MYCBP, NTRK3, OR2A5, FMR1NB, SMIM40, MFSD12, RNFT2, OR3A1, OR2J2, PCDHB12, SPRING1, OR8B8, CALB1, TFPI2, TMEM232, UGT2A1, EVI2B, FANCA,
FAM50B, AQP4, DNA2, KERA, HAUS1, OR2W3, OR4K2, CPNE4, TFEC, ZAN, CPAMD8, ATP5F1A, CCDC172, OR2V2, HIPK4, TSPYL4, ATIC, DORIP1, GPC5, THNSL1, HNRNPC, MARCKS, MSTN, ATP6V0D2, PPP1R37,
HMMR, PMCH, LGALS8, MED12, OSGIN2, ZSWIM8, SGK1, PRKCQ, DTX2, REDIC1, RIPK2, CD53, LMTK2, TAL1, TGIF2LY, FRMD7, AP2M1, THOC2, TTR, E2F2, ASXL2, DUSP28, CEACAM18, CABLES1, SDR9C7,
TMEM225, SELENOS, OR52N5, REG1B, CHCHD4, ZFP90, TMEM62, PLSCR5, KIF14, MICU3, PI4K2B, XRN1, L3MBTL4, CYP4F2, VEGFD, PNMA6F, OR2K2, MOBP, PXYLP1, CLEC4M, PCDHGB4, AREG, SEC24C, TMEM212, MRPL4,
STK24, RBM44, ELAPOR2, HEMK2, DEFB113, ATP6V1H, ADD3, PSMB2, SCFD1, SVIP, ZNF317, OR4E2, OGN, OR5F1, SLC26A3, EGR1, FBXO43, ZCCHC12, ERMAP, SERPINB11, OR7G3, CMTM6, ACOT1, PCDHB15, ISOC2,
OR2A12, ANO3, RD3L, SMIM18, CHRNA1, FBXO47, LRIG3, TGM7, DCUN1D1, OR2L8, ASB5, C3AR1, LDLR, FBXL4, SLC38A1, SPINK8, PCDHGB5, DEFB116, PCDHB6, IL1RAPL1, PCDHGB7, MPC1L, LMNB1, TSACC, GTPBP10,
CCT3, GCA, CSN1S1, BCLAF3, SERPINB1, OR5AS1, RNF133, AURKAIP1, OR8I2, THEMIS, DTHD1, ZBBX, IFI35, HEPH, MUSK, OR51M1, SELE, NDEL1, ABCA6, MSRB2, FAM131C, OR52E6, TMEM192, SEL1L2, RAB39B,
BUB3, CLRN1, OR6C75, TRDN, EPCIP, TRIM26, CREBZF, MLIP, VPS72, PYROXD1, KNL1, FAM171B, RHOG, EIF4A2, EEF2K, RBM22, TRIM43B, FBXO34, DHRS7C, KRTAP13-2, CCNB2, MAGEB18, ALDH4A1, ISCA1, PRPS1L1,
ERCC1, DPY30, NUDT13, TCL1B, TP53RK, ATP11C, ARPC2, LSG1, SFT2D1, DEFB132, CD247, PPIG, IL10, PLCG2, NANS, MANBAL, TBCA, MMP12, DHX32, STX8, DRG2, FAM229B, TRIQK, SERPINE3, PCDHB3,
OR5C1, PIGK, OR10AD1, FRK, AHCYL2, PSKH1, ANG, DSG3, FOXN3, SERPINB8, ANKS4B, NSUN5, B3GALT2, MTERF2, LIX1, FSBP, UBXN4, TBC1D7, COMMD3, TMEM106B, CATSPERE, DRC9, GOLGA8G, RBPJL, EFCAB10,
NIF3L1, WDR43, UBL3, PSMD3, A3GALT2, BMX, SCN3A, ANKUB1, FGF13, TRPM8, SQLE, RBM12B, RBM8A, KRTAP8-1, TMC1, FRRS1, RAP2B, CCDC61, TSGA13, FUCA1, CHAMP1, DUS3L, AKAP17A, OR2A25, IL5,
NUP205, SLC9A4, PDPK1, HJURP, ACTL6A, ANO6, TMEM35B, LRIF1, NR6A1, UBL4A, PTH2R, RMDN2, TMED9, NOX4, HTR2C, ARMCX4, EXOC3, C1GALT1C1, MAP7D3, SNX9, ARAP2, GRXCR1, RBBP9, NUBPL, OR4Q3,
TOPBP1, TSPAN2, OR52K2, MYO5B, PCNX4, H2AP, RAD9B, VPS29, PHOSPHO2, TRRAP, AOC3, OXNAD1, MYNN, JMJD1C, HAX1, CLASP1, IL23R, MELK, STEAP3, BMP5, HPGD, BAAT, ACTBL2, ATG14, VDR,
MRPL41, YTHDC1, TMPRSS11A, OVGP1, PTP4A1, OR1N1, CCDC97, GLIPR1L2, DDX11, DDX18, IFIT1B, STK39, PANK3, CFAP210, SHOC1, H2BC4, OR2I1, CDC25A, LIPT2, KRTAP3-3, WDR17, UBE2A, SIGLECL1, GZMB, COMMD5,
FAIM, DYNC1I2, KCNA7, SPATA13, TYR, DCN, CCDC107, GAL3ST3, MRPL40, OR56B4, KCNH8, C4BPA, BPIFC, KANSL1, RRP1B, MMP27, COX11, RCBTB2, RXFP2, VTA1, YTHDC2, SDHAF4, STXBP4, CCR9, FGFBP1,
MRPS35, TOP1, SMPX, RIOX2, DYNC2I1, IL6ST-DT, CIROZ, ITGA4, ADGRL3, CCDC171, SLC35E2B, SNRNP200, SPATA6, ELOF1, NAF1, RFX5, SEMG2, ZKSCAN7, TBC1D20, PCYT1B, ACAD10, CTNND1, RP9, NPR2, DCLRE1A,
STK31, SNAP25, TRIM16, CD209, SCG3, HINT1, TRIM69, KCNAB1, NHLRC2, SLCO4A1, RAB38, SFT2D3, ZC3H7B, DHX29, SRP54, ANKRD22, SMARCAD1, MTREX, TPRG1, OLR1, SULF1, NDUFA12, KCNJ13, A1BG, OR12D3,
NEU3, CD163, AKAP13, MBL2, ATP6AP2, PIK3C3, SEMA3A, LOC107987479, UPK1B, KLK12, MROH8, OR4A15, RARB, MTFR1, CASP12, UBAP1L, ARMCX1, USP33, CDC25C, SGCG, JCHAIN, SPINK13, KIF20B, TMEM63C, PECAM1,
OR52W1, NME9, KLRD1, PLIN4, OR4F15, FLG, FAR2, TMA16, POLR2K, ITFG2, ECI2, CCNT1, OR10K1, PCDHGC3, RPN2, TMPRSS4, GBP5, SPMIP11, TM4SF19, MRGPRD, ANAPC1, OR1J4, UTP14C, WDR45, IL22,
CCL23, SLFN12L, SLC34A2, OR4E1, SLC10A5, GABRA6, TCF7L2, TNK2, PPBP, KLRK1, GCLM, LRGUK, SLC22A14, E2F6, IL36A, EIF4A3, OR8D4, PRR11, ID2, SOCS6, COMMD1, FMOD, BMP10, PGGHG, MDFIC2,
LCE7A, SLC17A3, FSHR, ASTL, NRSN1, MAD1L1, KSR2, NUDT1, CSMD3, NDN, XBP1, CPVL, CCDC179, PCDHGA8, OR10Z1, GPR141, GPR174, SLC25A26, OLFM4, SLC22A13, HUWE1, LIPH, USP21, OR4N5, MAGEB5,
OR5M8, HAO1, LIAT1, IFT56, KRT39, HOXA9, WNK3, EIF1B, LIN7C, CPA5, DDX60, OGFRL1, OTOGL, SFMBT2, SGK3, THAP2, SKIDA1, SRPX2, CETN2, RAET1E, PPP1R15B, ZRANB2, NSDHL, TLR4, CCR1,
CSTF2T, OR2F2, PLPP6, SCAND3, FAM151B, AKNAD1, TSLP, CYP2C18, OMD, BPIFA1, CDC14A, ASCL3, GPHB5, RPL38, OR6C65, LYRM2, ZNF436, STXBP5, CENPA, PPP1R2B, SPMIP2, ZNF652, BRIP1, KRTAP5-11, PMS1,
DDX59, ORMDL1, TSHR, OR5V1, TIMM22, CHORDC1, GAPT, SMIM30, MPDU1, BHMT, PLAC8, FCRL1, TESPA1, AIDA, SLITRK6, CXCL3, COA7, HBS1L, ABCC2, ARHGAP6, IDS, FAM25G, APOL3, ADAD2, HOXC6,
AASDHPPT, SCAMP2, TAFA2, H2AB2, OR6X1, TENM4, PDSS1, GPR18, NUP160, STK4, OR1Q1, OR10C1, SULT1B1, HDGF, CD55, MTHFD2, HDAC9, MGST1, ADAMTS9, CYB5R1, GTF2IRD2B, AP1B1, LAIR1, TROAP, ADAM20,
ARID5B, SEMA6A, CAMK4, TBX22, BRCC3, RHOBTB1, EBPL, DPPA4, PLXDC2, TEFM, COPS6, ZCCHC10, APBA3, ALDH1A1, ZNF561, GRIN2D, KLHL24, GYPC, BCL7A, RPP30, MRPL54, ARHGEF33, GATA1, LAMA2, ACYP2,
DBR1, ATF6B, MCTS1, SLC13A1, SPAG5, LARP4, RUVBL1, TAF1B, IL17RD, TNK1, LNP1, PPP2R2B, OR10H2, H3Y2, DDI1, CDK2AP1, OR4D1, GPR65, C8A, CKAP5, ADAM7, PRM2, EID2B, KLHL23, POPDC3,
SESN3, R3HDM2, CYP7A1, LGALSL, KCNJ8, NME6, NANOS2, PRPF31, RBM17, SMPDL3A, CLTA, TMEM92, TMCO1, TMCO2, SUMO2, MIB1, KTI12, PNPLA8, CATSPERB, PLEKHA8, SCEL, QTRT2, RTRAF, FRAT1, ETNPPL,
FATE1, SYNC, ATAT1, AGR2, FBLN7, SNX2, ZNF800, PRMT9, TIMM23B, RAB36, CFAP144, CCDC70, CCP110, MPC1, AEN, GLUL, RICTOR, PATE4, PHF7, SNAPC5, RFC4, LAPTM4B, BFAR, RBFA, RNF19A,
HTR2B, CYBB, SLC24A4, CHRM2, NDUFAF6, TMPRSS12, NEDD4L, UCHL3, PSAT1, AMPD3, METTL18, PFKFB1, DGKK, PIKFYVE, GIMD1, LUM, PARP11, RPS6KA5, ZWILCH, CA13, SLC3A1, LIPT1, REL, SPECC1L, NT5C1B-RDH14,
MCM9, CCNB3, TSG101, HOMER1, ADCK2, OR11H6, TUBE1, FRMD3, OR7C2, MUL1, RPL15, IL2, SLC35A3, TAF1L, CNIH1, OR2T1, FAXDC2, OPRM1, PIP4P2, ABITRAM, IHO1, FIRRM, MRPL15, ZKSCAN5, SLC39A10,
FOXJ3, C1QL2, PRPF40B, TRIML2, NUCKS1, ADCY10, TMEM258, CRADD, COL1A2, ZCCHC17, CCDC184, OGT, GABRR3, CDH12, FEN1, LRRIQ3, NR2C2AP, S100Z, CLRN2, ERICH5, ANKLE2, SMOX, FSTL5, VAC14, FER,
SLC28A1, CCDC169, ADAM28, BTF3L4, CPB1, BCHE, ECHDC1, HAUS5, UBE2V2, CACNA1D, PDE7B, AGTPBP1, SLC46A1, MAGEB16, MAP9, USP25, IFIT2, MBD4, MEDAG, FPGT, FCER2, MYH15, S100G, DLC1, CP,
CD320, STPG2, COPA, SFPQ, MS4A5, MRPS31, KDM4C, IMPG1, ABCC12, OR10H3, BORCS7, BLTP3A, GNG5B, SYSRN, SPMIP1, OIP5, PECR, PPT1, PLAC8L1, SKA1, HLA-DMB, REG1A, OSR1, RAPGEF2, CLEC1B,
RFC2, PFN4, IBSP, TMEM169, MAPK1IP1L, RANGAP1, HSD17B3, CIPC, HMGCS1, ANKRD65, GRB14, GJE1, GP5, EDA2R, BRDT, KCNK2, RND3, TAF7, TAF5, PRNP, BPIFA3, ZNF385B, TNRC18, FHIT, NDUFAF1,
TK2, SLC19A1, SLC38A11, TRMT10A, WFDC11, MAFF, LRTM1, DZIP3, EXOC1, ZFAND6, MDH1B, PTK2, ACTR6, BIRC2, MDM4, ARSG, ANKRD34C, SEPSECS, PNISR, SLC16A6, SLC15A5, NUP210L, SLC25A43, OR10A4, IFNAR1,
PCDHB7, CXXC1, LRRTM3, NUSAP1, ENPP5, SAP18, CDC16, ST8SIA3, EEF2, CDC6, MTNR1A, TNFRSF19, UGT2A3, OLA1, FAM171A1, RB1CC1, TLR1, EID2, RUNX1, ZNF250, MRPL32, PPM1A, PP2D1, ZNF121, LRRC73,
PPP2R2D, GPX8, CIP2A, SQOR, MAJIN, SPPL3, IGSF1, ALKBH8, PKIG, NEDD9, ARL11, PPP1R36, ANGPTL3, BRI3BP, G2E3, TES, CCDC148, ADHFE1, TRPS1, ZNF778, OR6N1, MINAR2, RMI2, SKA2, SERPINB7,
EFCAB14, OR4D2, HOXA4, HOXA2, BSPH1, CTXN2, SERPINI2, PCDH18, ZNF143, ALMS1, SEL1L, CDH15, MAP3K19, OTUD7A, EFCAB5, FYCO1, ODAM, UGT3A2, ACSM3, DTD2, FUNDC2, DCSTAMP, UQCR11, CASK, UCHL5,
TDO2, ITIH2, LGALS3, TMCO5A, PHYHIPL, CHL1, GCC2, GABPA, SMARCAL1, FOXQ1, RIT2, CCDC112, ACTRT3, UBAP1, OR51B6, ICE1, BDP1, SLC12A1, HCFC2, TINAG, GC, MCM3AP, SLC2A5, MDC1, HAT1,
TUT7, ATP23, ZNF112, SPG21, LRRC20, STRC, PDXP, TAGAP, TAAR1, PMAIP1, KLK14, ZNF146, NOX1, RETNLB, SPATA31A1, EFCAB9, PTAR1, HAMP, LMNA, PREPL, CPQ, PAOX, MTG1, SLC9B2, NR2E3,
RHBDF2, TMX2, UBR1, PPP1R3A, PGM1, TMEM215, LANCL2, TRMT10C, ZNF398, PRDX4, ZNF488, NR2F2, RXRG, LOC105378220, RAD50, GINM1, STX6, MEI1, CPNE2, FGL1, XDH, PLIN2, CTR9, SCG5, SRL,
NAMPT, KIZ, AGL, GAST, OR51B4, CD79A, NR1I3, PPIL4, TLR6, MYOT, PABPC3, NLK, PCDHGC5, TOR1AIP2, ANKRA2, MYB, RPS9, RSPH4A, TMEM126A, TMEM126B, MTF2, TRPC7, USP7, FAM13C, HDHD5,
CASTOR1, CCDC188, STRIT1, CSNK2A2IP, LRRC10, ADAMTS16, PIGT, ZNF25, UCMA, OR8J3, SUFU, PRSS57, SYTL5, DENR, AFG2B, POLE2, DERL1, SP8, PTGS1, GTPBP1, FBXW2, MBD3L5, OR8A1, N4BP2, SLC6A2,
CSRP3, GSC, CCND1, BHLHE41, BCL11B, PHF20L1, LHPP, ROS1, IGBP1, FANCI, MARS2, ANKRD55, ARL13A, ZNF274, IFNB1, GDAP1, PATL1, P2RY12, TPGS1, CXCR6, ZNF541, MORC3, EPYC, SARNP, OR9Q2,
MPZL1, SNN, DEFB118, ACKR3, ARHGEF2, PSMA5, BANF2, MAGEC3, HSPE1, DHRS9, NABP2, SLC22A6, TMC2, DNAJA1, SLC39A12, LRRIQ4, PDZK1, DTNA, DCP1B, PTGER3, OR13C8, EPS8, NDUFA3, FABP5, NEU4,
ZNF45, TCP1, TKTL2, PSMC3, ZDHHC1, PSD3, MITF, OR4C6, NDST3, CD160, CCNB1IP1, HMGXB4, NYAP2, NXPE4, ADAR, SLC11A2, TAF1A, NPVF, EMILIN2, NARS1, EEF1AKMT2, ITGAD, NLRP14, OR52N4, TP63,
KBTBD8, SULT1E1, IGSF8, TEAD2, PCDHA13, DNTT, COX7B2, LMOD2, KIAA2013, COMMD10, BCL2L2, GART, NIPAL4, KXD1, VNN1, CRNN, GLYATL3, KIAA1549, OR6C74, ZP3, MTO1, KIF4B, EXOSC9, STARD5, CLCA4,
MTRR, GPRC5D, OR51I2, CEACAM21, GALNT2, CACNG3, FAM81B, FARSA, COQ2, CRX, ASPSCR1, GPR183, CA2, SYCE2, GPLD1, SLC39A1, SCAF1, GPR21, TFB1M, EML6, OLIG3, APLF, GPR156, PON3, KITLG,
MPEG1, FMNL2, EIF2D, IRF5, GREB1, GMPS, CCR3, ID1, OSTN, FASTKD3, STX11, NDUFB11, RSBN1L, HRNR, CLDN16, FKBP8, NAXD, GET1, TCEAL9, SLX9, STPG4, LSM5, OR14J1, TSPYL1, ANKLE1,
DHRS7B, SLC27A2, IPO7, CRYGC, GNAT3, TPST1, SPINK1, ENPP3, RNF17, PTPRQ, UGT2A2, CNGA3, TBC1D1, GBP2, PSMB7, GLIPR1, EIF4EBP3, OR8B4, RBM27, GPN1, NFATC4, DRD4, PFKM, GOLPH3L, PBXIP1,
TSPAN32, MEST, OR8K1, ZNF160, SPAG6, TRNT1, GLRA2, ARHGAP30, MSS51, CABS1, MILR1, OR4C5, RALYL, TMEM26, BNIP3, POLA1, SLC5A2, SLC22A16, RBMX2, CENPC, EID1, PUS10, SRARP, SYCE1, KRTAP1-4,
GPR149, CTRB1, CTAG1B, TBCB, LPAR2, ADM2, A1CF, VWC2L, SMTN, MICU2, METTL14, AADACL3, OR10A2, AKT2, ACOT9, RBBP8, AGA, HAPLN1, C1QTNF7, OR2L13, TRPA1, IMPG2, CZIB, DNAAF6, ZNF892,
CATSPERT, EXD2, DCLK2, ZKSCAN1, MED30, LRRC63, ARHGAP9, RGS20, DAD1, OR52E2, PNO1, TRIM52, ADGRF5, SASS6, OR4P4, TCEAL6, CTNNB1, TCHHL1, OR4C3, GSPT2, LCA5, CSF2, OR52E5, PCNX1, FBL,
DEFB136, FANCL, RRM1, MOB1A, NIT2, SUCNR1, ITGBL1, TFAP2D, NDC1, CEP72, KIF18A, NXF2, AOC1, METTL15, EMC2, RPL35, PLSCR4, SERF1A, KIAA0408, CORO1A, DUX4, SLC5A8, CUL9, MRPL1, APOBEC1,
FOXC2, OR6C68, MYO5C, DMAC2, ALKAL1, DPEP2NB, SCRN2, NOP58, SULT1C4, LONP2, SYTL2, IL33, BTBD10, ANKRD34B, FAM177A1, FABP1, EQTN, ARFGAP1, KLHL31, ECI1, RFXANK, PROX1, TNFRSF11B, BTBD6, BORCS8,
ATP5MC2, PALM2AKAP2, SLC17A7, BCL2, NDE1, PCDHGA3, RPS23, POLR3C, TCEA2, ALPK3, ACBD5, PLA2G4A, OMG, SMNDC1, GSAP, ZNF212, CACNA2D3, NCAM1, REEP2, PSMA4, EIF3I, ANXA1, M6PR, KCTD5, ARL4D,
HOXB8, NOXRED1, RSPH3, EIF1AX, CMTR1, FERD3L, ATP8B4, SNRNP25, VAMP3, LRRC59, EGFL7, EXOG, KNG1, CLDN6, NRF1, CCNG2, MTMR6, HBQ1, FBXW10, RNF113A, PRR18, SLC22A8, USP48, OR2T6, PLEKHA3,
BEND3, BORCS5, SGO2, MARF1, BLTP3B, INTS6L, ITGAV, CADPS2, IFT81, TMUB2, TPD52L3, PSMD12, LSM4, SLC38A5, OTOP1, ACOT13, DLX1, PIR, COPS8, PEBP4, TAC4, NAA25, TBC1D19, QNG1, CERS1,
PREX2, ANKAR, ZNF7, EFHC2, DOHH, TMPO, ANKRD31, TULP2, NFAT5, RFC3, SLC51B, FAM117A, UQCRQ, EIF3B, TXK, SNX16, DNAH2, NDUFB1, TIE1, MAP2K6, FBXL12, COPZ1, COPZ2, BRCA2, DBF4,
VAMP4, MED19, SLC25A40, SMARCD1, BACE1, CXXC4, PPP1R9A, ANKRD29, ZCCHC7, PDE6C, RNF13, GGCT, BOP1, ADAM30, THUMPD2, WSCD1, BBS4, TLR7, SLC12A6, NOP10, ARHGAP18, CFAP52, LTF, ARMC9, TMPRSS5,
WDR83OS, YPEL1, GIPC3, SHLD2, DENND10, SELENOP, CCN6, CFAP95, CIMIP2A, GPR143, DCK, TMPPE, DROSHA, CFAP44, IMMP2L, ALKBH1, HSD17B4, PARD3, RNASE12, SYF2, FAM222B, GLB1, ALAS2, ZNHIT6, DTWD2,
KCNC1, PRPF8, DNAJC25, ECM2, TBC1D23, MTG2, PARG, PUM2, SAR1A, TSC1, COPB1, MAP3K2, ABCA7, FAM181B, MPO, ATOH7, TRUB1, RNF7, EIF1, PLK1, PRTG, SNX3, AQR, STEAP1B, WTAP,
KRT28, ROBO4, CPXCR1, AGTR1, VPS41, IL36B, GUSB, PRRG4, UTP23, SCN4A, VMA21, REC114, CEP57L1, IL1R1, PALLD, TAMM41, ZMYM6, RIC1, PHF10, NHLH2, POLR1F, RPL36AL, LPCAT3, RAB33B, BCLAF1,
SERPINB2, TMEM253, ANAPC7, TMEM242, ZNF496, MYO15A, RPGRIP1, UBAC2, TSLIG3B, EPHA3, SRSF11, LY96, SNCAIP, CDCA7, COPS3, PCDHA10, RMDN1, PCDH10, MROH9, MS4A8, VWA8, SERPINA6, ANP32B, CCDC180, IL36R,
CEP192, ARG2, OR5D16, POLR3K, TMEM69, TBC1D10A, TIGD4, CLRN3, TNN, CERKL, DNAH14, OR10J5, SOWAHA, LRRC40, PALM3, ATP6V0A2, LLGL1, PDCL3, SPTBN2, TFAP2B, ZNF474, WDR72, CDON, F2R, SSU72,
AP4E1, SNRNP40, TFAM, ITPKB, MED23, SREK1IP1, SAR1B, LRRC31, FAM117B, TTC34, RNF141, PPP1R3G, PGM3, RPL35A, KCNK10, SGIP1, IL17C, R3HCC1, NEUROD1, CD38, ACADS, POLR1B, PRSS21, TP53, ARSK,
SH3GL2, IKZF3, ATG4A, TSHZ1, SULT6B1, MID1IP1, WRAP53, TTC5, LMBRD1, GNPNAT1, CDK12, BRICD5, TUSC3, SEC24A, KIF23, KIF22, SUSD6, STC1, CPB2, OR5AR1, INA, SLC9C1, VRK1, KCNMB3, OFD1,
SNX4, MED11, MED16, NUDT9, TAOK3, CCL7, CCL5, LIX1L, MREG, TOMM20L, PKP2, FILIP1L, PCDHB9, DDIT4L, SPINK7, LRRTM2, PNPT1, ZNF207, ROBO1, NEK1, COLEC12, RFESD, JTB, KIRREL3, SRI,
MLH1, DZANK1, GOSR1, SPAG16, MEP1B, ZDHHC18, IZUMO4, PCDHA1, PTPRK, RNASEH1, TFPT, FIGN, ANXA13, POLR2G, TEK, PARS2, TLR8, ERRFI1, MYH14, ZNF23, MOB3A, SLC10A1, TSPO2, PPM1K, CS,
DLK1, CST3, FASTKD2, SRPK2, IFNGR1, RPL29, RPL27, ATG7, SNRNP35, TRIM32, TMPRSS7, ST7L, OR2T8, ELOVL7, CAPN7, CLDN10, FKBP5, RCAN1, CNEP1R1, KIF13B, DARS2, STEEP1, H2AX, PATJ, SKIC3,
RNF227, CMKLR2, RAB4A-AS1, CCR5AS, FAM237A, MIURF, DRC11L, FAM90A19, TRIML1, PLA2G7, OPALIN, DEFB135, PPA2, MOK, GSTA5, NLGN1, DCTN6, FSHB, DALRD3, LTA4H, LRRN3, CCDC181, PHF8, MEFV, CPA2,
FSCB, IER3IP1, SERPINB10, AMIGO1, CERS6, DNAH12, TARS2, ALPK1, ALG9, SCP2D1, ENDOD1, ADGRF4, EIF3F, AHSP, ICA1L, ANKRD49, CLEC16A, NPTX2, PRDM13, CDK10, C1D, CCDC33, GPR75-ASB3, PNKP, BIRC6,
KRTAP4-12, ABCF1, PEX16, ERN2, BHLHE22, ZNF462, RAB19, TINAGL1, AKAP14, CDH9, CLEC12A, CRYAB, PLEKHG3, GPR75, TMEM145, ZNF582, PHRF1, GIGYF2, FXYD6-FXYD2, PRKCI, NHLRC1, TFEB, PRR16, GKN1, METAP1D,
HIF1AN, TIMD4, MOCOS, ASIC3, FYTTD1, ZBTB22, HTR3B, LYPLAL1, TAPBP, CCNL2, SEC62, POLG2, YPEL4, PCDHGA9, SLC7A13, SGF29, MRE11, LARGE2, TMEM35A, H2BW1, CCDC178, DLEC1, CCDC174, SLC17A6, EPB41L2,
FAM151A, HPGDS, PCDHAC1, ELP6, ELP5, ASXL1, MMS19, FBF1, ALG1, SNRPD2, CHMP6, NKIRAS1, ERG, SOSTDC1, DAW1, OR4D5, ATP10B, PHF20, LY9, RIPPLY3, ITGB4, CLYBL, C1QBP, UTS2B, SUPT4H1,
MAD2L1, SLC31A2, KIAA1210, PCDHGA4, ZC3H6, CCNDBP1, TMED6, DKC1, DSCC1, ADORA3, PIH1D2, KLHL6, HSD17B11, MYBBP1A, DKK4, HLTF, RPA3, UBE2D2, HS3ST1, SIPA1L3, CNBD1, ARFGEF3, TMIGD3, AK4, SLC24A5,
TFIP11, CEP78, AP1S3, MMP7, TMX1, PABPC1L, ADRA1A, FRMPD2, ERCC6L, DNAJB5, PPP1R3B, USH2A, FAF2, GNB4, NEUROD6, MS4A12, CLASP2, TPR, MAP3K8, SMCO1, HACD2, GPA33, GSTT2, TCEAL7, TCEAL8,
OVCH2, DBNL, FAM216B, B3GNT8, NMNAT2, ADAT1, PHEX, NUDCD2, KIF2A, HMGN5, RFTN2, MYRFL, ALCAM, CCT6A, PRLR, CACNB3, TSC22D2, AP2S1, UBE2C, ZNF180, FRA10AC1, GIMAP7, RPP38, AIFM2, TMEM100,
EPC1, PDZD2, AZGP1, CRISP2, UTP15, CASP3, SLC25A3, OR1A2, ZFP57, NCMAP, FGD3, ZCCHC9, RBM19, SOX6, ELAC1, FSIP1, PMPCB, TAS2R39, NDUFS4, ACTRT1, ESPL1, COX7A2, FAM170A, SAXO1, IFT22,
MBD1, IDH3A, FYN, ZNF638, SUPT3H, RABEPK, AKR1E2, MAK16, TPTE, MNAT1, TIMM10, CDK5R2, MRPL30, OOSP1, RING1, ATF7IP, FIBP, LAMTOR3, TAF15, PKHD1, VSIG4, FASTKD1, BCO2, REP15, KAT6B,
MAGI1, ARMC7, WDR64, TRIM38, RGMA, NUP35, PKD2L2, FMO1, JADE1, CWF19L2, PLN, CXCL13, MAN2C1, ATP5MK, WASHC3, ODR4, POGLUT2, CCDC198, OR52P1, DNAAF10, NHERF4, ACACA, CHIC1, LYZ, RBM24,
ALOXE3, SNAPC1, MAB21L1, NPFFR2, RFX1, AURKB, IL13RA2, BCKDK, RPP14, MLKL, DSCAM, DR1, MEF2C, AVEN, GRXCR2, BTAF1, CCR5, KPRP, METTL9, CNGA1, HSPA12B, TNIK, MIOX, GNGT1, HTD2
